nBAF complex
Drosophila melanogaster, Gene Ontology annotations

A SWI/SNF-type complex that is found in post-mitotic neurons, and in human contains actin and proteins encoded by the ARID1A/BAF250A or ARID1B/BAF250B, SMARCD1/BAF60A, SMARCD3/BAF60C, SMARCA2/BRM/BAF190B, SMARCA4/BRG1/BAF190A, SMARCB1/BAF47, SMARCC1/BAF155, SMARCE1/BAF57, SMARCC2/BAF170, DPF1/BAF45B, DPF3/BAF45C, ACTL6B/BAF53B genes. The nBAF complex along with CREST plays a role regulating the activity of genes essential for dendrite growth.

Identifier: GO:0071565
Parent terms: is a SWI/SNF superfamily-type complex
Aspect: cellular component
Evidence codes: IBA biological aspect of ancestor

Genes annotated directly (2):
- osa (osa): part of, IBA
- Snr1 (Snf5-related 1): part of, IBA
